# CBC181 (BICD2)

Organism: Homo sapiens
Source: Harmonizome dataset NURSA Protein Complexes
Set type: protein complex
Association: protein-protein complex associations by identification of protein in complex recovered using IP-MS
Measurement: protein complex by immuno-precipitation followed by mass spectrometry

Genes (180):
MATR3, SP1, TSNAX, RAD50, NHP2, DIAPH3, ZBTB44, PCBP1, TAF6, NOP58, PCBP2, COPZ1, API5, PSME3, PTBP1, PARP1, TPX2, PHF8, SYMPK, PRPF40A, GTF3C1, RACGAP1, SLTM, RPRD2, PRPF6,
PRPF19, NUDT21, NOP9, ZBTB43, RUVBL2, HSPA1B, DSP, FUS, RFC4, HCFC1, MDC1, TUBB4B, NOL11, HNRNPR, TUBA1B, WRNIP1, DHX15, NOLC1, DDX41, UBTF, ADAMTS6, DDX5, DDX23, HNRNPM, PRPF4,
RFC2, USP39, NPM1, ELF1, DKC1, BLM, PNO1, ARHGEF2, HSPB1, KIF14, BCAS2, PWP2, MASTL, KHDRBS1, TBL3, HLTF, KIFC1, DTD1, SFPQ, DDB1, POLR2E, HNRNPA2B1, CCT8, ERCC2, RPLP0,
COIL, DDX46, DDIT4, EIF4A2, TICRR, HNRNPU, GTF2H4, GNL3L, TOP2B, EEF1A1, POLR1G, TAF15, KIF11, SCAF8, MRE11, TUBA3E, XRCC6, HSPA6, TSN, SNRPN, HSP90AB1, POLR1B, ACTC1, KIF23, DIDO1,
MAD1L1, RXRB, SART1, EFTUD2, NONO, XRCC5, RFC1, HSP90AA1, CDC5L, U2SURP, KIF2C, GTF2H2B, RBM25, RRN3, CHD8, TOP1, ELF4, POLR1C, TMPO, ACTL6A, RANGAP1, IQGAP1, NOP56, TOP2A, GTF2I,
MKI67, PRPF8, GTF2H1, TCOF1, ECT2, GTSE1, ATAD5, GTF2IRD1, YWHAE, POLR1A, NUMA1, CPSF6, FNBP4, ANLN, MAGED2, BAG2, CCT6A, XRCC1, RBM23, DDX52, PRPF3, HSPA8, SNX10, MSH6, CCT2,
POLDIP3, HNRNPA1, SET, SMC4, TUBA4A, DDX17, HNRNPH2, RUVBL1, RBBP4, RIF1, RAVER1, CLASP1, CNOT1, BYSL, HNRNPK, RBM39, CCT7, U2AF1, TUBB, POLR1E, TRIP13, LMNA, SNRNP200, GAR1, RFC3,
HSPA5, TOPBP1, HDAC1, DHX58, SCAF4
